Disease: Miller-Dieker lissencephaly syndrome
Species: Mus musculus
Database: Alliance of Genome Resources disease annotations
Description: A syndrome characterized by classical lissencephaly and distinct facial features and has material basis in submicroscopic deletions of 17p13.3, including the LIS1 gene.
Identifier: DOID:0060469
Synonyms: chromosome 17p13.3 deletion syndrome; MDCR; MDLS; MDS; MDS chromosome 17p13.3 deletion syndrome; Miller-Dieker lissencephaly
Parent terms: is a lissencephaly; is a autosomal dominant disease; is a chromosomal deletion syndrome
Evidence codes: TAS traceable author statement

Associated genes (5):
- Dph1 (diphthamide biosynthesis 1): implicated, TAS (Dph1<tm1.1Cmch>) PMID:24895408; TAS (Dph1<tm2Bhr>) PMID:24895408
- Hic1 (hypermethylated in cancer 1): implicated, TAS (Hic1<tm1Sbb>) PMID:10655551
- Mnt (max binding protein): implicated, TAS (Mnt<tm1.1Awb>) PMID:15028671
- Pafah1b1 (platelet-activating factor acetylhydrolase, isoform 1b, subunit 1): implicated, TAS (Pafah1b1<tm2.2Awb>) PMID:9697693; TAS (Pafah1b1<tm1Or>) PMID:11344260; TAS PMID:9697693; 2 more
- Ywhae (tyrosine 3-monooxygenase/tryptophan 5-monooxygenase activation protein, epsilon polypeptide): implicated, TAS (Ywhae<tm1Awb>) PMID:12796778
